Organism: Homo sapiens
Source: Enrichr library Orphanet Augmented 2021
Set type: genes associated with a disease
Resource: http://www.orphadata.org/

Genes (102):
ACVRL1, ADAMTS10, ADAMTS5, ADAMTSL4, ADCY4, ADCY7, ADGRA2, ANPEP, ANTXR2, ARHGAP17, ARHGAP24, ATP10D, ATP8B4, BST1, BTBD19, CALCOCO1, CARD6, CD248, CD93, CLEC12B, CPA3, CRTC3, CSF2RB, CYBRD1, DAB2,
DENND3, DSE, ELF4, EMILIN2, ENG, FES, FGL2, FLI1, GAB3, GBGT1, GIT2, GLIPR1, GLIPR2, GOLGA8N, GYPC, HGF, HGSNAT, HIC1, HLX, HOXA9, HTRA3, HYMAI, IL18R1, IRAK3, ITGA4,
ITGA5, ITPRIP, KCTD12, LMO2, LPCAT2, LRRC32, MAN1A1, MYADM, NLRP1, NUMB, P2RX1, PIWIL4, PLAGL1, PLAUR, PRDM1, PTGER2, PTGIR, PTGS1, PTGS2, RAB44, RBMS1P1, RECK, RFTN1, RIN3, SERPING1,
SH3GLB1, SIRPA, SLC12A6, SRGN, STAT6, STING1, STX11, SUSD6, TBC1D2B, TENT5A, TFEC, TGFB1, TGFBR2, THBD, TLE4, TLR4, TM6SF1, TMEM119, TNFAIP6, TNS1, TTLL3, VIM, VSIR, WDFY4, WIPF1,
ZEB2, ZNF469

Gene list: Paternal uniparental disomy of chromosome 6 ORPHA:96191
